# Ibuprofen Action Pathway

Organism: Rattus norvegicus
Source: SMPDB, Enrichment Map gene sets
Note: members projected from human orthologs

Genes (41):
Hyou1, Alox12, Lta4h, Gpx1, Ugt2b1, Ugt1a9, Ugt1a1, Cyp4f17, Ugt1a2, Hspa5, Slc22a8, Ptgis, Cyp2u1, Cyp4f18, Ugt2b7, Cyp2c11, Pdia4, Dnajb11, Ltc4s, Cyp2e1, Erp29, Pdia6, Tbxas1, Ptgs1, Alox15b,
Sdf2l1, Ptges, Alox15, Cyp4f4, Pdia2, Ptgds, Cyp2j4, Cbr1, Cyp2b2, Prxl2b, Akr1c3, Ephx2, Alox12b, Slc22a6, Alox5, Ptgs2

Identifier: SMP0000086
